Disease: Macrocephaly with Multiple Epiphyseal Dysplasia and Distinctive Facies
Species: Rattus norvegicus
Database: Rat Genome Database disease ontology annotations
Identifier: DOID:9003677
Synonyms: AGBK; Al-Gazali-Bakalinova Syndrome; MMEDF; MULTIPLE EPIPHYSEAL DYSPLASIA, AL-GAZALI TYPE
Parent terms: is a osteochondrodysplasia; is a Facies; is a Macrocephaly
Evidence codes: ISO sequence orthology

Genes annotated directly (1):
- Kif7 (kinesin family member 7): ISO from CTD; ISO from OMIM; ISO from ClinVar PMID:16199547
